# RPS3A

Organism: Homo sapiens
Source: miEAA, miRTarBase mature

microRNAs (9):
hsa-miR-342-3p, hsa-miR-25-3p, hsa-miR-15b-5p, hsa-miR-92b-3p, hsa-miR-16-5p, hsa-miR-7-5p, hsa-miR-125b-5p, hsa-miR-92a-3p, hsa-let-7a-5p
